# NONHSAG028160

Organism: Homo sapiens
Source: miEAA, NPInter mature

microRNAs (5):
- hsa-miR-320b
- hsa-miR-320c
- hsa-miR-320d
- hsa-miR-4429
- hsa-miR-499a-3p
